Organism: Homo sapiens
Source: Harmonizome dataset GO Cellular Component Annotations 2025
Set type: cellular component
Association: gene-cellular component associations from curated gene annotations
Measurement: association by literature curation

Genes (35):
- BAG3 (BAG cochaperone 3)
- CABIN1 (calcineurin binding protein 1)
- CARD14 (caspase recruitment domain family member 14)
- DVL2 (dishevelled segment polarity protein 2)
- EDEM1 (ER degradation enhancing alpha-mannosidase like protein 1)
- EEF2 (eukaryotic translation elongation factor 2)
- EPS15 (epidermal growth factor receptor pathway substrate 15)
- FGR (FGR proto-oncogene, Src family tyrosine kinase)
- HDAC6 (histone deacetylase 6)
- HOXC9 (homeobox C9)
- HOXD3 (homeobox D3)
- HSPA1A (heat shock protein family A (Hsp70) member 1A)
- HSPA1B (heat shock protein family A (Hsp70) member 1B)
- HSPB7 (heat shock protein family B (small) member 7)
- KLF8 (KLF transcription factor 8)
- KLHL14 (kelch like family member 14)
- POLD1 (DNA polymerase delta 1, catalytic subunit)
- PRDM16 (PR/SET domain 16)
- PRKCQ (protein kinase C theta)
- PRKN (parkin RBR E3 ubiquitin protein ligase)
- PSEN1 (presenilin 1)
- RANGAP1 (Ran GTPase activating protein 1)
- RNF32 (ring finger protein 32)
- SFMBT2 (Scm like with four mbt domains 2)
- SLC2A14 (solute carrier family 2 member 14)
- SLC2A3 (solute carrier family 2 member 3)
- SQSTM1 (sequestosome 1)
- STRADB (STE20 related adaptor beta)
- TDP2 (tyrosyl-DNA phosphodiesterase 2)
- TRIM37 (tripartite motif containing 37)
- UBD (ubiquitin like modifier D)
- UBQLN1 (ubiquilin 1)
- URB2 (URB2 ribosome biogenesis homolog)
- XRN2 (5'-3' exoribonuclease 2)
- ZBTB14 (zinc finger and BTB domain containing 14)

Gene set: aggresome
An inclusion body formed by dynein-dependent retrograde transport of an aggregated protein on microtubules. (Gene Ontology, GO_0016235)
Link: http://amigo.geneontology.org/amigo/term/GO:0016235
